# patent ductus arteriosus

Organism: Homo sapiens
Source: Rat Genome Database disease ontology annotations
Evidence codes: EXP inferred from experiment; IAGP association of genotype and phenotype; ISO sequence orthology; ISS sequence or structural similarity

A congenital heart defect characterized by the persistent opening of fetal DUCTUS ARTERIOSUS that connects the PULMONARY ARTERY to the descending aorta (AORTA, DESCENDING) allowing unoxygenated blood to bypass the lung and flow to the PLACENTA. Normally, the ductus is closed shortly after birth.

Genes annotated directly (81):
- ABCC9 (ATP binding cassette subfamily C member 9): IAGP from ClinVar PMID:22608503
- ACTA1 (actin alpha 1, skeletal muscle): IAGP from ClinVar PMID:25741868
- ACTA2 (actin alpha 2, smooth muscle): IAGP from ClinVar PMID:15138499
- ACTB (actin beta): IAGP from ClinVar PMID:25741868
- ADGRV1 (adhesion G protein-coupled receptor V1): IAGP from ClinVar PMID:25741868
- AFF4 (ALF transcription elongation factor 4): IAGP from ClinVar PMID:25730767
- AGO4 (argonaute RISC component 4): IAGP from ClinVar PMID:25741868
- AGTR1 (angiotensin II receptor type 1): EXP from CTD PMID:12904590
- AMER1 (APC membrane recruitment protein 1): IAGP from ClinVar PMID:25741868
- ARID1A (AT-rich interaction domain 1A): IAGP from ClinVar PMID:25741868
- ARID1B (AT-rich interaction domain 1B): IAGP from ClinVar PMID:25674384
- ARVCF (ARVCF delta catenin family member): IAGP from ClinVar PMID:25741868
- ARX (aristaless related homeobox): IAGP from ClinVar PMID:25741868
- BMP2 (bone morphogenetic protein 2): IAGP from ClinVar; IAGP from ClinVar PMID:25741868
- BRAF (B-Raf proto-oncogene, serine/threonine kinase): IAGP from ClinVar PMID:16439621
- CACNA1F (calcium voltage-gated channel subunit alpha1 F): IAGP from ClinVar PMID:10900517
- CDK10 (cyclin dependent kinase 10): IAGP from ClinVar PMID:25741868
- CDK13 (cyclin dependent kinase 13): IAGP from ClinVar PMID:25741868
- CHD4 (chromodomain helicase DNA binding protein 4): IAGP from ClinVar PMID:25741868
- CHD7 (chromodomain helicase DNA binding protein 7): IAGP from ClinVar PMID:16763960; IAGP from ClinVar PMID:18505430; IAGP from ClinVar PMID:25741868
- COL1A2 (collagen type I alpha 2 chain): IAGP from ClinVar PMID:16705691
- COMMD8 (COMM domain containing 8): IAGP from ClinVar PMID:25741868
- CPLANE1 (ciliogenesis and planar polarity effector complex subunit 1): IAGP from ClinVar PMID:25741868
- DDX3X (DEAD-box helicase 3 X-linked): IAGP from ClinVar PMID:25741868
- DEPDC5 (DEP domain containing 5, GATOR1 subcomplex subunit): IAGP from ClinVar PMID:25741868
- DHX15 (DEAH-box helicase 15): IAGP from ClinVar PMID:25741868
- DNASE1L3 (deoxyribonuclease 1L3): IAGP from ClinVar PMID:25741868
- DYNC2I1 (dynein 2 intermediate chain 1): IAGP from ClinVar PMID:25741868
- EHMT1 (euchromatic histone lysine methyltransferase 1): IAGP from ClinVar PMID:25741868
- EP300 (EP300 lysine acetyltransferase): IAGP from ClinVar PMID:25741868
- FLNA (filamin A): IAGP from ClinVar PMID:12612583; IAGP from ClinVar PMID:25741868
- FRYL (FRY like transcription coactivator): IAGP from ClinVar PMID:25741868
- GATA6 (GATA binding protein 6): IAGP from ClinVar PMID:24385578
- HPGD (15-hydroxyprostaglandin dehydrogenase): IAGP from ClinVar PMID:24533558; IAGP from ClinVar PMID:25741868
- HUWE1 (HECT, UBA and WWE domain containing E3 ubiquitin protein ligase 1): IAGP from ClinVar PMID:25741868
- INPP5E (inositol polyphosphate-5-phosphatase E): IAGP from ClinVar PMID:15786477
- IRX4 (iroquois homeobox 4): IAGP from ClinVar PMID:25741868
- KANSL1 (KAT8 regulatory NSL complex subunit 1): IAGP from ClinVar PMID:24056718
- KMT2D (lysine methyltransferase 2D): IAGP from ClinVar PMID:25741868
- KRT9 (keratin 9): IAGP from ClinVar PMID:22262370
- KYNU (kynureninase): IAGP from ClinVar PMID:25741868
- LZTR1 (leucine zipper like post translational regulator 1): IAGP from ClinVar PMID:25741868
- MAGEL2 (MAGE family member L2): IAGP from ClinVar PMID:25741868
- MED13L (mediator complex subunit 13L): IAGP from ClinVar PMID:25741868
- MEFV (MEFV innate immunity regulator, pyrin): IAGP from ClinVar PMID:10090880
- MID1 (midline 1): IAGP from ClinVar PMID:25741868
- MRTFB (myocardin related transcription factor B): IAGP from ClinVar PMID:25741868
- MT-TL1 (mitochondrially encoded tRNA leucine 1 (UUA/G)): IAGP from ClinVar PMID:10799437
- MYH11 (myosin heavy chain 11): IAGP PMID:16444274; IAGP PMID:27418595
- MYOCD (myocardin): ISS from MouseDO
- MYRF (myelin regulatory factor): IAGP from ClinVar; IAGP from ClinVar PMID:25741868
- MYT1L (myelin transcription factor 1 like): IAGP from ClinVar PMID:25741868
- NHS (NHS actin remodeling regulator): IAGP from ClinVar PMID:14564667
- NOTCH2 (notch receptor 2): IAGP from ClinVar PMID:19445024; IAGP from ClinVar PMID:25741868
- NPPA (natriuretic peptide A): EXP from CTD PMID:1421905
- NSD2 (nuclear receptor binding SET domain protein 2): IAGP from ClinVar PMID:23823660
- PEX2 (peroxisomal biogenesis factor 2): IAGP from ClinVar PMID:10528859
- PI4KA (phosphatidylinositol 4-kinase alpha): IAGP from ClinVar PMID:25741868
- PIGQ (phosphatidylinositol glycan anchor biosynthesis class Q): IAGP from ClinVar PMID:16199547
- PKD2 (polycystin 2, transient receptor potential cation channel): IAGP from ClinVar PMID:25741868
- PQBP1 (polyglutamine binding protein 1): IAGP from ClinVar PMID:25741868
- PRDM6 (PR/SET domain 6): EXP from CTD
- PTGER4 (prostaglandin E receptor 4): ISO PMID:9600059
- PTGIS (prostaglandin I2 synthase): EXP from CTD PMID:19336370 | susceptibility, IAGP PMID:19336370
- PTPN11 (protein tyrosine phosphatase non-receptor type 11): IAGP from ClinVar PMID:11704759; IAGP from ClinVar PMID:11992261; IAGP from ClinVar PMID:22465605
- SLC12A2 (solute carrier family 12 member 2): IAGP from ClinVar PMID:25741868
- SLC2A10 (solute carrier family 2 member 10): IAGP from ClinVar PMID:16550171
- SMC1A (structural maintenance of chromosomes 1A): IAGP from ClinVar PMID:25741868
- SOX17 (SRY-box transcription factor 17): IAGP PMID:33794346
- SYNE1 (spectrin repeat containing nuclear envelope protein 1): IAGP from ClinVar PMID:25741868
- TBCD (tubulin folding cofactor D): IAGP from ClinVar PMID:25741868
- TFAP2B (transcription factor AP-2 beta): EXP from CTD PMID:10802654; ISS from MouseDO | susceptibility, IAGP PMID:10802654
- TLR9 (toll like receptor 9): IAGP from ClinVar PMID:32641753
- TNFRSF13B (TNF receptor superfamily member 13B): IAGP from ClinVar PMID:16007086
- TNRC6B (trinucleotide repeat containing adaptor 6B): IAGP from ClinVar PMID:25741868
- TRAF1 (TNF receptor associated factor 1): EXP from CTD PMID:19336370
- TRIO (trio Rho guanine nucleotide exchange factor): IAGP from ClinVar PMID:25741868
- TRPV4 (transient receptor potential cation channel subfamily V member 4): IAGP from ClinVar PMID:22675077
- TUBA1A (tubulin alpha 1a): IAGP from ClinVar PMID:25741868
- UBE3B (ubiquitin protein ligase E3B): IAGP from ClinVar PMID:25741868
- XRCC4 (X-ray repair cross complementing 4): IAGP from ClinVar PMID:25741868

Genes annotated directly: IAGP from ClinVar (20):
- MYO15A (myosin XVA)
- CTNNB1 (catenin beta 1)
- SMARCE1 (SWI/SNF related BAF chromatin remodeling complex subunit E1)
- KMT5B (lysine methyltransferase 5B)
- PAK3 (p21 (RAC1) activated kinase 3)
- BRPF1 (bromodomain and PHD finger containing 1)
- EZH2 (enhancer of zeste 2 polycomb repressive complex 2 subunit)
- ADNP (activity dependent neuroprotector homeobox)
- PUF60 (poly(U) binding splicing factor 60)
- FGFR1 (fibroblast growth factor receptor 1)
- ZIC3 (Zic family zinc finger 3)
- ROCK2 (Rho associated coiled-coil containing protein kinase 2)
- SNRNP200 (small nuclear ribonucleoprotein U5 subunit 200)
- CREBBP (CREB binding lysine acetyltransferase)
- TBX1 (T-box transcription factor 1)
- FREM2 (FRAS1 related extracellular matrix 2)
- CYP11A1 (cytochrome P450 family 11 subfamily A member 1)
- KMT2A (lysine methyltransferase 2A)
- MSTO1 (misato mitochondrial distribution and morphology regulator 1)
- NSD1 (nuclear receptor binding SET domain protein 1)

Further genes annotated to more specific terms (6):
- SLC25A24 (solute carrier family 25 member 24)
- CEP20 (centrosomal protein 20)
- TSC1 (TSC complex subunit 1)
- BMERB1 (bMERB domain containing 1)
- ACTA2-AS1 (ACTA2 antisense RNA 1)
- NDE1 (nudE neurodevelopment protein 1)

Identifier: DOID:13832
Synonyms: patency of the ductus arteriosus; PATENT DUCTUS ARTERIOSUS 1; patent ductus arteriosus familial; patent ductus botalli; PDA; PDA1
Parent terms: is a congenital heart disease
Child terms with annotated genes: Fontaine progeroid syndrome (1); Char syndrome (1); Familial Thoracic Aortic Aneurysm 4 (5); Patent Ductus Arteriosus 2 (1); Patent Ductus Arteriosus 3 (1); Multisystemic Smooth Muscle Dysfunction Syndrome (2)
